Organism: Xenopus laevis
Source: Xenbase phenotype annotations

Genes whose perturbation gives this phenotype (2):
- evi5.S (ecotropic viral integration site 5 S homeolog): morpholino injection PMID:36605717
- evi5.L (ecotropic viral integration site 5 L homeolog): morpholino injection PMID:36605717

Phenotype: decreased size of the hindlimb zeugopod
An abnormal reduction in the size of the hindlimb zeugopod.
Identifier: XPO:0128453
Synonyms: abnormally small hindlimb zeugopod
